Organism: Homo sapiens
Source: Harmonizome

## myosin i complex
A myosin complex containing a class I myosin heavy chain and associated light chains; myosin I heavy chains are single-headed, possess tails of various lengths, and do not self-associate into bipolar filaments; myosin I complexes are involved in diverse processes related to membrane traffic and cell movement. (Gene Ontology, GO_0045160)
Genes: MYO1C

## axonal spine
A spine that originates from the axon, usually from the initial segment. (Gene Ontology, GO_0044308)
Genes: EEA1, GRIA1, SLC9A6

## viral envelope
The lipid bilayer of a virion that surrounds the protein capsid. May also contain glycoproteins. (Gene Ontology, GO_0019031)
Genes: ERV3-1, ERVFRD-1, ERVMER34-1, ERVW-1

## condensed nuclear chromosome kinetochore
A multisubunit complex that is located at the centromeric region of a condensed chromosome in the nucleus and provides an attachment point for the spindle microtubules. (Gene Ontology, GO_0000778)
Genes: BUB1B, CENPA, CENPE, REC8

## somatodendritic compartment
The region of a neuron that includes the cell body (cell soma) and the dendrite, but excludes the axon. (Gene Ontology, GO_0036477)
Genes: RAB5A, STX4

## uropod membrane
The portion of the plasma membrane surrounding a uropod. (Gene Ontology, GO_0031259)
Genes: SCIMP

## protease inhibitor complex
A heterodimeric protein complex that contains a protease inhibitor and a protease; formation of the complex inhibits protease activity. (Gene Ontology, GO_0097179)
Genes: SERPINA5

## germinal vesicle
The enlarged, fluid filled nucleus of a primary oocyte, the development of which is suspended in prophase I of the first meiotic division between embryohood and sexual maturity. (Gene Ontology, GO_0042585)
Genes: AURKA, MARCKS, NCAPD3

## compact myelin
The portion of the myelin sheath in which layers of cell membrane are tightly juxtaposed, completely excluding cytoplasm. The juxtaposed cytoplasmic surfaces form the major dense line, while the juxtaposed extracellular surfaces form the interperiod line visible in electron micrographs. (Gene Ontology, GO_0043218)
Genes: CD59, MBP, PLLP, PMP22

## copi-coated vesicle
A vesicle with a coat formed of the COPI coat complex proteins. COPI-coated vesicles are found associated with Golgi membranes at steady state, are involved in Golgi to endoplasmic reticulum (retrograde) vesicle transport, and possibly also in intra-Golgi transport. (Gene Ontology, GO_0030137)
Genes: AP3B2, PACS1, PACSIN1, TMED10, TMED2

## pi-body
A P granule that contains the PIWIL2-TDRD1 module, a set of proteins that act in the primary piRNA pathway. The pi-body corresponds to the cementing material between mitochondria found in gonocytes. (Gene Ontology, GO_0071546)
Genes: ASZ1, DDX4, PIWIL2, TDRD1, TDRD5, TDRKH

## golgi trans cisterna
The Golgi cisterna farthest from the endoplasmic reticulum; the final processing compartment through which proteins pass before exiting the Golgi apparatus; the compartment in which N-linked protein glycosylation is completed. (Gene Ontology, GO_0000138)
Genes: AP4M1, B4GALT1, HID1, SGMS1, TMEM59

## perichromatin fibrils
Structures of variable diameter visible in the nucleoplasm by electron microscopy, mainly observed near the border of condensed chromatin. The fibrils are enriched in RNA, and are believed to be sites of pre-mRNA splicing and polyadenylylation representing the in situ form of nascent transcripts. (Gene Ontology, GO_0005726)
Genes: NUFIP1, SMARCA4, TARDBP, TRIM24

## outer acrosomal membrane
The acrosomal membrane region that underlies the plasma membrane of the sperm. This membrane fuses with the sperm plasma membrane as part of the acrosome reaction. (Gene Ontology, GO_0002081)
Genes: EQTN, TRIP11, ZP3

## caax-protein geranylgeranyltransferase complex
A heterodimeric enzyme, composed of an alpha and a beta subunit. Participates in the post-translational C-terminal modification of several small GTPases, allowing their targeting to the membrane. (Gene Ontology, GO_0005953)
Genes: FNTA, PGGT1B

## escrt ii complex
An endosomal sorting complex required for transport and functions downstream of ESCRT I complex. It consists of the class E vacuolar protein sorting (Vps) proteins and is required for the membrane recruitment of ESCRT III complex and binds to ubiquitinated cargoes. (Gene Ontology, GO_0000814)
Genes: SNF8, VPS25

## grb2-sos complex
A protein complex that contains Grb2 and the guanine nucleotide exchange factor Sos (or an ortholog thereof, such as mSos1), and is involved in linking EGFR activation to the p21-Ras pathway. (Gene Ontology, GO_0070618)
Genes: KHDRBS1

## core tfiih complex
The 7 subunit core of TFIIH that is a part of either the general transcription factor holo-TFIIH or the nucleotide-excision repair factor 3 complex. In S. cerevisiae/humans the complex is composed of: Ssl2/XPB, Tfb1/p62, Tfb2/p52, Ssl1/p44, Tfb4/p34, Tfb5/p8 and Rad3/XPD. (Gene Ontology, GO_0000439)
Genes: ERCC2, ERCC3, GTF2H1, GTF2H3, GTF2H4, GTF2H5

## sweet taste receptor complex
Genes: TAS1R2, TAS1R3

## outer mucus layer
The outer of two mucus layers secreted by epithelial cells in the colon; the outer mucus layer is loosely packed and can be colonized by bacteria. (Gene Ontology, GO_0070703)
Genes: MUC2

## autophagic vacuole lumen
The volume enclosed within the autophagic vacuole membrane. (Gene Ontology, GO_0034423)
Genes: DAPK2

## monomeric iga immunoglobulin complex
A protein complex composed of two identical immunoglobulin heavy chains of an IgA isotype and two identical immunoglobulin light chains, held together by disulfide bonds, and present in the extracellular space, in mucosal areas or other tissues, or circulating in the blood or lymph. (Gene Ontology, GO_0071748)
Genes: JCHAIN

## kinesin i complex
A complex of two kinesin heavy chains and two kinesin light chains. (Gene Ontology, GO_0016938)
Genes: KLC2

## tcr signalosome
A multi-protein complex containing at least the T-cell receptor complex and the LAT (linker for activation of T cells) scaffold protein. Also contains a variety of signaling proteins including co-receptors, kinases, phosphatases and adaptors such as CD8. Connects events on the plasma membrane to distal signaling cascades to ultimately modulate T cell biology. (Gene Ontology, GO_0036398)
Genes: STK11

## lewy body core
The center portion of a Lewy body. In Parkinson's disease, it contains a matted meshwork of filaments. (Gene Ontology, GO_1990037)
Genes: ATF4, HERPUD1

## chromaffin granule lumen
The volume enclosed by the membrane of a chromaffin granule. (Gene Ontology, GO_0034466)
Genes: DBH

## beta-catenin-tcf7l2 complex
A protein complex that contains beta-catenin and TCF7L2 (TCF4), binds to the TCF DNA motif within a promoter element, and is involved in the regulation of WNT target gene transcription. (Gene Ontology, GO_0070369)
Genes: CTNNB1, TCF7L2

## guanylate cyclase complex, soluble
Complex that possesses guanylate cyclase activity and is not bound to a membrane. (Gene Ontology, GO_0008074)
Genes: GUCY1A1, GUCY1B1

## host cell membrane
Double layer of lipid molecules as it encloses host cells, and, in eukaryotes, many organelles; may be a single or double lipid bilayer; also includes associated proteins. The host is defined as the larger of the organisms involved in a symbiotic interaction. (Gene Ontology, GO_0033644)
Genes: PI4K2A

## box h/aca snornp complex
A box H/ACA RNP complex that is located in the nucleolus. (Gene Ontology, GO_0031429)
Genes: DKC1, GAR1


Collection: GO Cellular Component Annotations 2015
